Organism: Caenorhabditis elegans
Source: WormBase anatomy annotations

Genes expressed here (37):
- sop-3 (Mediator complex subunit 1;Mediator of RNA polymerase II transcription subunit 1.1): WBPaper00004616
- egl-2 (Potassium voltage-gated channel protein eag): uncertain, WBPaper00003771
- arl-6 (ADP-ribosylation factor-like protein 6): WBPaper00024444
- pkd-2 (Polycystin-2): WBPaper00003680; WBPaper00004854; WBPaper00024944; 3 more
- flp-6 (QQDSEVEREMM): WBPaper00006506 | uncertain, WBPaper00024197
- cwp-5 (Coexpressed With Polycystins): WBPaper00036024
- bbs-5 (BBSome complex member bbs-5): WBPaper00013451
- flp-5 (GAKFIRF-amide): WBPaper00006506 | uncertain, WBPaper00024197
- mec-6 (Mechanosensory abnormality protein 6): WBPaper00005591
- chn-1 (E3 ubiquitin-protein ligase CHIP): uncertain, WBPaper00006537
- nphp-4 (uncharacterized protein): WBPaper00025076
- nphp-1 (Nephrocystin-1-like protein): WBPaper00025076
- che-13 (Intraflagellar transport protein che-13): WBPaper00005786
- unc-130 (Forkhead box protein unc-130): WBPaper00004380
- klp-6 (Kinesin-like protein): WBPaper00025021
- osm-5 (Intraflagellar transport protein 88 homolog): WBPaper00004603
- lov-1 (Location of vulva defective 1): WBPaper00003680; WBPaper00024944
- flp-19 (WANQVRF-amide): uncertain, WBPaper00024197
- flp-17 (FMRF-Like Peptide): WBPaper00006506 | uncertain, WBPaper00024197
- bas-1 (Aromatic-L-amino-acid decarboxylase): uncertain, WBPaper00024422
- arl-13 (ADP-ribosylation factor-like protein 13B): WBPaper00024444
- atp-2 (ATP synthase subunit beta, mitochondrial): WBPaper00024944
- eff-1 (Protein kinase domain-containing protein): uncertain, WBPaper00005122
- nhr-22 (Nuclear hormone receptor family member nhr-22): uncertain, WBPaper00006194
- unc-18 (Acetylcholine regulator unc-18): uncertain, WBPaper00028400
- rcan-1 (Calcipressin-like protein): uncertain, WBPaper00005829
- osm-9 (Ion transport domain-containing protein): WBPaper00031243
- hsp-43 (SHSP domain-containing protein): uncertain, WBPaper00004387
- eat-20 (Abnormal pharyngeal pumping eat-20): WBPaper00003907
- ceh-13 (Homeobox protein ceh-13): WBPaper00005911
- ins-2 (putative insulin-like peptide beta-type 2): WBPaper00004623
- mab-3 (Protein male abnormal 3): WBPaper00004324
- mab-20 (Semaphorin-2A): WBPaper00003939
- stam-1 (Signal transducing adapter molecule 1): WBPaper00030801
- ldb-1 (LIM domain-binding protein 1;LIM interaction domain-containing protein): WBPaper00004360
- flp-12 (FMRF-Like Peptide): uncertain, WBPaper00024197
- che-2 (WD_REPEATS_REGION domain-containing protein): WBPaper00003761

Genes expressed here: WBPaper00024175 (4):
- bbs-1 (BBSome complex member BBS1)
- bbs-2 (BBSome complex member bbs-2)
- bbs-8 (Tetratricopeptide repeat protein 8)
- osm-12 (BBSome complex member bbs-7)

Genes expressed here: uncertain, WBPaper00013489 (13):
cwp-3, ceh-48, ces-2, aptf-4, cwp-2, cwp-1, AH6.3, cwp-4, tbb-4, egl-46, srw-140, twk-9, hlh-10

Structure: R7BR
Male sensory rays, neuron, darkly staining tip, open to outside
Identifier: WBbt:0004000
Parent terms: is a post-embryonic cell; is a R7B; part of ray 7 right
